# RIBL

Organism: Caenorhabditis elegans
Source: WormBase anatomy annotations

Ring interneuron

Genes expressed here (30):
- acr-16 (Acetylcholine receptor subunit alpha-type acr-16): WBPaper00028761 | enriched, WBPaper00065841
- aptf-1 (Transcription factor aptf-1): WBPaper00044407 | enriched, WBPaper00061340; WBPaper00065841
- ceh-32 (Homeobox protein ceh-32): WBPaper00060123 | enriched, WBPaper00061340; WBPaper00065841
- ceh-48 (One cut domain family member): WBPaper00060123 | enriched, WBPaper00061340
- ceh-58 (Homeobox domain-containing protein): WBPaper00060123 | enriched, WBPaper00061340
- cho-1 (High-affinity choline transporter 1): WBPaper00049020; WBPaper00060815 | enriched, WBPaper00065841
- coel-1 (Tubulin-specific chaperone cofactor E-like protein): WBPaper00044287
- dop-1 (Dopamine receptor 1): uncertain, WBPaper00006389
- dop-5 (G-protein coupled receptors family 1 profile domain-containing protein): WBPaper00050525 | enriched, WBPaper00065841
- dop-6 (G-protein coupled receptors family 1 profile domain-containing protein): WBPaper00050525; WBPaper00060815
- egl-4 (cGMP-dependent protein kinase;cGMP-dependent protein kinase egl-4): WBPaper00005774
- flp-20 (FMRF-Like Peptide): WBPaper00024197
- glr-4 (GLutamate Receptor family (AMPA)): WBPaper00004567; WBPaper00060815 | enriched, WBPaper00061340
- gpc-1 (Guanine nucleotide-binding protein subunit gamma): WBPaper00060815 | enriched, WBPaper00065841
- mgl-3 (G-protein coupled receptors family 3 profile domain-containing protein): WBPaper00032082
- oig-1 (Immunoglobulin domain-containing protein oig-1): WBPaper00060815 | enriched, WBPaper00061340; WBPaper00065841
- rig-6 (Contactin rig-6): WBPaper00033047 | enriched, WBPaper00061340
- ser-4 (G-protein coupled receptors family 1 profile domain-containing protein): WBPaper00006180; WBPaper00062573 | enriched, WBPaper00061340; WBPaper00065841
- snf-11 (Transporter): WBPaper00050266
- sto-3 (Stomatin-3): WBPaper00049336 | enriched, WBPaper00061340; WBPaper00065841
- tax-6 (Serine/threonine-protein phosphatase 2B catalytic subunit): WBPaper00005148
- ttx-1 (Homeobox protein ttx-1): WBPaper00060123 | enriched, WBPaper00061340; WBPaper00065841
- unc-17 (Vesicular acetylcholine transporter unc-17): WBPaper00049020
- unc-25 (Glutamate decarboxylase;Glutamate decarboxylase 1): WBPaper00050266 | enriched, WBPaper00065841
- unc-29 (Acetylcholine receptor subunit beta-type unc-29): WBPaper00042229
- unc-46 (Lysosome-associated membrane glycoprotein 5): WBPaper00050266; WBPaper00060815 | enriched, WBPaper00061340; WBPaper00065841
- unc-47 (Vesicular GABA transporter): WBPaper00050266 | enriched, WBPaper00061340; WBPaper00065841
- unc-9 (Innexin;Innexin unc-9): WBPaper00034741 | enriched, WBPaper00061340
- zag-1 (Zinc finger E-box-binding homeobox protein zag-1): WBPaper00055360; WBPaper00060123
- zig-5 (Zwei Ig domain protein zig-5): WBPaper00005064 | enriched, WBPaper00061340; WBPaper00065841

Genes expressed here: WBPaper00060123 (12):
- ceh-100 (Homeobox domain-containing protein)
- nsy-7 (Transcription factor nsy-7)
- ceh-39 (Homeobox protein ceh-39)
- ceh-74 (Homeobox domain-containing protein)
- ceh-30 (Homeobox protein ceh-30)
- ceh-88 (Homeobox domain-containing protein)
- ceh-41 (Homeobox domain-containing protein)
- ceh-21 (Homeobox protein ceh-21)
- ceh-44 (Homeobox protein cut-like ceh-44)
- ceh-38 (Homeobox protein ceh-38;One cut domain family member)
- ceh-89 (Homeodomain-only protein)
- ceh-82 (Homeobox domain-containing protein)

Genes expressed here: WBPaper00060815 (5):
- dop-2 (Dopamine receptor 2)
- glr-1 (Glutamate receptor 1)
- lgc-56 (Ligand-Gated ion Channel;Ligand-gated ion channel 50)
- ser-2 (G-protein coupled receptors family 1 profile domain-containing protein;Tyramine receptor Ser-2)
- unc-8 (Degenerin unc-8)

Genes expressed here: enriched, WBPaper00061340 (235):
Y106G6G.2, ppm-1.H, F58A3.3, W05E10.5, B0001.7, lron-3, Y57G11C.22, cysl-1, unc-1, pghm-1, F49H12.3, madd-4, pei-1, frpr-13, grk-2, Y67A10A.7, C15H9.9, Y37H2A.18, ndx-1, calf-1, mfsd-8.5, znf-474, H01G02.3, C54D10.3, ZK1098.3,
mcp-1, W10C4.1, max-1, F57B7.2, zim-2, dop-4, str-125, cdka-1, cla-1, snt-4, shw-3, Y66D12A.6, npr-42, tent-5, tsp-20, Y73F8A.5, Y113G7A.16, jac-1, fbxc-20, fox-1, casy-1, K08C9.5, tpan-1, sphr-1, syg-1,
T22E5.6, scd-2, fbxa-137, glb-4, arr-1, lin-2, acr-8, soem-1, Y6B3B.7, nlp-6, C18D1.2, F32D8.15, C08F1.8, Y11D7A.7, unc-69, cest-26, unc-79, Y32H12A.6, unc-24, acy-1, F09C6.10, lgc-47, W05H12.1, pqn-15, plc-1,
C04E7.3, bath-24, hlh-26, F36H1.11, abts-1, C31H5.5, K05C4.9, F09A5.2, Y57G11C.5, C17H12.12, F42G8.8, ric-3, tyra-2, far-1, unc-53, C25E10.16, ric-19, F38B6.6, K09F6.13, ser-5, ptr-5, mans-2, ZK470.1, jnk-1, nssp-60,
F40F8.1, F27C1.4, dyf-7, dhs-17, T10B5.4, K10C8.4, math-1, stg-2, ZK287.1, ida-1, trpl-2, nlp-68, unc-77, rab-19, F52D1.2, C13A2.12, tre-3, fem-1, Y54E10BL.3, lron-15, ptl-1, sri-5, his-66, C29H12.6, glr-5,
tsp-14, unc-18, Y43F8C.3, par-5, F14B6.2, nssp-84, F21D9.2, F49C5.10, cfz-2, B0198.3, ZC434.8, gpr-158, parn-1, T21D9.2, T10B10.4, C01H6.3, pgal-1, C55C3.8, T02E1.8, rgs-6, ptrn-1, sbt-1, sipa-1, gpc-2, C35E7.4,
mpz-1, tbc-18, ocr-3, ntc-1, Y34D9A.8, C14A11.6, H35B03.1, vamp-8, AH9.6, C08G9.1, K01A12.4, Y51H7BR.8, ten-1, unc-7, hsd-2, flcn-1, F55D12.1, rimb-1, F32D1.3, fbxa-141, twk-17, iglr-1, gipc-1, nlp-53, lfi-1,
unc-30, dog-1, mfsd-6, jkk-1, shw-1, unc-80, srx-7, K01A12.2, idpp-6, C54E4.1, Y59C2A.1, slc-17.1, C17C3.15, aptf-2, F15G9.1, acr-3, egl-8, lgc-53, lin-24, abts-3, evl-18, M04B2.7, srx-45, unc-38, F28E10.1,
Y53H1C.3, ZC15.10, W06A11.4, egl-21, vhp-1, F45E1.1, M163.11, F29A7.4, F53C3.4, F10E7.9, lido-15, R04E5.7, tbc-7, F01D4.5, T04A8.18, far-2, K03H6.5, efn-4, F22B5.4, oxy-5, unc-41, pdl-1, F54E4.3, unc-104, F36H9.7,
ccdc-149, F52B10.3, C10A4.3, fip-2, tyra-3, bath-26, T05B11.7, lin-5, nlf-1, sqr-1

Genes expressed here: enriched, WBPaper00061340; WBPaper00065841 (49):
dmsr-4, nlp-101, trp-1, Y42A5A.1, pmr-1, lag-1, R04A9.1, lgc-10, ceh-45, sad-1, ceh-6, pdf-1, F32B4.5, frm-8, ZC434.9, K02E10.5, frpr-18, oac-22, cah-4, D2023.1, C05D12.7, lgc-40, gnrr-4, rig-5, T06F4.1,
molo-1, pcdr-1, cal-4, dyc-1, ZC581.9, T21B4.15, flp-9, C54D10.5, eva-1, dmsr-8, avr-15, lgc-4, nlg-1, nrsn-1, C05C12.6, F43D2.6, ZK813.4, rskn-1, T19D7.5, hot-1, mgl-1, cca-1, glc-2, C54G6.3

Genes expressed here: enriched, WBPaper00065841 (137):
ins-24, mod-1, octr-1, F42A9.9, trk-1, Y41D4B.24, glb-23, srsy-2, C16B8.2, Y54G2A.41, maf-1, C05D9.7, Y57G11C.46, glb-33, ceh-23, T10B5.10, nspb-12, exc-9, frpr-12, F46A8.9, Y37E11AL.1, F39H12.3, col-87, C10C6.7, clec-126,
pdfr-1, hot-8, B0361.4, ace-3, flp-2, Y44A6D.7, trp-2, F46A8.1, ins-27, C09E7.10, etr-1, ent-2, CD4.1, F46A8.11, F31B12.3, F58F9.1, C05D12.2, Y52B11A.4, tba-9, F12F3.7, neto-1, F43D2.3, ZC266.1, F53C3.6, mgl-2,
lgc-9, B0563.6, nlp-40, frpr-7, nlp-13, mboa-1, nca-2, igcm-1, exp-2, kcc-2, H10E21.5, F58E6.13, npr-33, pptr-2, iglr-3, C35A5.11, B0198.2, dmsr-7, tsp-6, C07F11.2, Y39G8C.2, ZK54.3, egl-3, slo-1, M7.12,
arcp-1, K09E9.4, F46B6.13, F59B8.1, Y44A6D.6, shk-1, snt-6, AH9.4, bkip-1, citk-1, rbm-25, C39B10.1, lev-1, hbl-1, M03C11.3, T20B3.14, dos-3, nssp-39, F46B6.9, C47E8.3, C44H4.6, K01B6.3, sre-14, tkr-1, Y76B12C.9,
K06A4.2, snet-1, soc-2, F55D12.2, F16C3.1, ckr-1, F08G5.3, npr-40, cab-1, frpr-16, H14E04.3, tbc-16, ztf-14, glb-28, C47E8.10, Y70D2A.5, linc-56, R12G8.1, F07C3.3, F01D5.10, kvs-3, R04B3.3, ncs-6, C39F7.1, K02E11.5,
dmsr-2, Y37H2A.7, ugt-65, sol-1, ckr-2, attf-4, Y53C12B.7, kvs-2, glb-19, lron-11, bus-2, frpr-19

Identifier: WBbt:0003956
Parent terms: is a lateral ganglion left neuron; is a RIB; is a head neuron
